Disease: combined deficiency of vitamin K-dependent clotting factors 1
Species: Danio rerio
Database: Alliance of Genome Resources disease annotations
Description: A hereditary combined deficiency of vitamin K-dependent clotting factors that has material basis in homozygous or compound heterozygous mutation in the GGCX gene on chromosome 2p11.2.
Identifier: DOID:0112173
Synonyms: Factors II, VII, IX, And X, Combined Deficiency Of; Familial Multiple Coagulation Factor Deficiency III; FMFD III; Glutamic Acid, Deficient Gamma-Carboxylation Of; MCFD3; Multiple Coagulation Factor Deficiency III
Parent terms: is a autosomal recessive disease; is a hereditary combined deficiency of vitamin K-dependent clotting factors
Evidence codes: IEA electronic annotation

Associated genes (1):
- ggcx (gamma-glutamyl carboxylase): implicated via orthology, IEA based on GGCX (Hsa)
